Organism: Candida dubliniensis CD36
Source: Gene Ontology annotations
Aspect: biological process
Evidence codes: IEA electronic annotation

Genes annotated directly (1):
- CD36_53820 (uncharacterized protein): acts upstream of or within, IEA

GO term: inositol catabolic process
The chemical reactions and pathways resulting in the breakdown of inositol, 1,2,3,4,5,6-cyclohexanehexol, a growth factor for animals and microorganisms.
Identifier: GO:0019310
Synonyms: inositol breakdown; inositol catabolism; inositol degradation; vitamin Bh catabolic process; vitamin Bh catabolism
Parent terms: is a inositol metabolic process; is a polyol catabolic process
